Relations of Homo sapiens AGFG2 in MSigDB transcription factor motif sets, through Pathway Commons

AGFG2 has its expression controlled by AHR; LEF1; NRF1; PCBP1; PITX2; SP1; TCF4; TFDP1.